Organism: Homo sapiens
Source: Harmonizome dataset GO Biological Process Annotations 2023
Set type: biological process
Association: gene-biological process associations from curated gene annotations
Measurement: association by literature curation

Genes (111):
OTOL1, DMP1, GFOD2, ADAMTS3, COL5A3, COL14A1, MMP1, HPSE2, FURIN, MATN1, MMP24, COL1A1, MMP23A, ADAMTS18, COL8A1, ADAMTS13, ADAMTS5, MMP20, COL7A1, MMP3, ADAMTS7, COLQ, MIA, COL4A5, COL19A1,
MMP17, ATP7A, ADAMTS2, COL9A3, MMP27, SMOC2, COL17A1, ECM2, MMP15, APP, SPINK5, COL9A1, RECK, POSTN, COL4A1, MMP13, MATN3, COL22A1, NF1, MMP8, COL4A6, MMP7, MMP26, ADAMTS14, COL1A2,
MMP16, SMOC1, MMP23B, COL3A1, COL28A1, MMP12, ADAMTS10, COL5A2, COL4A2, COL23A1, COL24A1, TGM1, SPOCK2, SLC39A8, COL10A1, ADAMTS19, IBSP, PXDN, ST7, ADAMTSL4, TGM3, ADAMTS6, ADAMTS12, MMP14, ADAMTS15,
COL5A1, HRNR, MATN4, ADAMTS9, ADAMTS4, C6orf15, THSD4, MANSC4, NDNF, ADAMTS16, MATN2, TGFBI, MMP28, SPINT1, MMP11, COL11A1, MMP19, ADAMTS20, COL16A1, MMP10, ABI3BP, LOC105378220, ADAMTS8, COL8A2, COL9A2,
NPNT, COL4A3, MMP9, COL13A1, CCDC80, MMP2, ADAMTS17, VIT, ADAMTS1, COL15A1, APLP1

Set: external encapsulating structure organization
A process that is carried out at the cellular level which results in the assembly, arrangement of constituent parts, or disassembly of external structures that lie outside the plasma membrane and surround the entire cell. (Gene Ontology, GO_0045229)
Link: http://amigo.geneontology.org/amigo/term/GO_0045229
